Organism: Homo sapiens
Source: CellMarker 2.0
Tissue: Posterior fossa
Condition: Pediatric ependymoma

Marker genes (1):
- CD36 (CD36 molecule (CD36 blood group)): experiment (PMID 32663469)

Cell type: Ependymal-like cell, Posterior fossa, Pediatric ependymoma
Papers: Single-Cell RNA-Seq Reveals Cellular Hierarchies and Impaired Developmental Trajectories in Pediatric Ependymoma. Cancer cell 2020 (PMID 32663469)
